normal MCM complex binding
Schizosaccharomyces pombe, PomBase single-locus phenotype annotations

A molecular function phenotype in which the binding of one protein to an MCM complex is normal (i.e. indistinguishable from wild type). The protein whose binding to the MCM complex is assayed may be encoded by the mutated gene, or may be encoded by a different gene.

Identifier: FYPO:0005233
Parent terms: is a normal protein complex binding

Genes whose perturbation gives this phenotype (1):
- cdc23 (MCM-associated protein Mcm10): cdc23-ND1 (partial_amino_acid_deletion, Not assayed or wild type, Western blot assay) PMID:12604790; cdc23-ND2 (partial_amino_acid_deletion, Not assayed or wild type, Western blot assay) PMID:12604790
